kn (knot)
Drosophila melanogaster, ChIP-Atlas target genes

Method: ChIP-seq peaks within 1 kb of the transcription start site, averaged over public experiments; at most 1,000 genes are listed

Genes ranked by mean peak score (98):
ORY, kn, Muc30E, L, SteXh:CG42398, CG43798, Ubi-p63E, CG33463, CG43711, CG7465, Muc26B, His1:CG33813, His1:CG31617, Idgf5, mtTFB1, Ccdc56, CG11658, Ste12DOR, His1:CG33864, His1:CG33849, His1:CG33846, His1:CG33843, His1:CG33840, His1:CG33837, His1:CG33801,
Gad1, CG14989, CG7065, CG13293, Jon99Cii, CG9799, side-V, Nrx-IV, His4:CG33909, His4:CG33905, His4:CG33903, His4:CG33901, His4:CG33889, His4:CG33887, His4:CG33885, His4:CG33883, His4:CG31611, His3:CG33866, His3:CG33863, His3:CG33860, His3:CG33857, His3:CG33854, His3:CG33851, His3:CG33848, His3:CG33845,
His3:CG33842, His3:CG33839, His3:CG33836, His3:CG33833, His3:CG33830, His3:CG33827, His3:CG33824, His3:CG33821, His3:CG33818, His3:CG33815, His3:CG33812, His3:CG33809, His3:CG33806, His3:CG33803, His3:CG31613, CG13325, uzip, CG31639, Jon99Ciii, dpr16, CG18371, Ccz1, His2B:CG33910, His2B:CG33908, His2B:CG33906,
His2B:CG33902, His2B:CG33900, His2B:CG33888, His2B:CG33886, His2B:CG33884, His2B:CG33880, His2B:CG33878, His2B:CG33870, His2B:CG17949, mirr, BomT1, AGO2, His2A:CG33829, His2A:CG33826, His2A:CG33823, His2A:CG33820, His2A:CG33817, His2A:CG33814, His2A:CG33808, His2A:CG31618, CG30156, LysD, Sgs1
